GO term: IgG immunoglobulin complex
Species: Rattus norvegicus
Database: Gene Ontology annotations
Description: A protein complex composed of two identical immunoglobulin heavy chains of an IgG isotype and two identical immunoglobulin light chains, held together by disulfide bonds. An IgG immunoglobulin complex may be embedded in the plasma membrane or present in the extracellular space, in mucosal areas or other tissues, or circulating in the blood or lymph.
Identifier: GO:0071735
Parent terms: is a immunoglobulin complex
Aspect: cellular component
Evidence codes: IBA biological aspect of ancestor; ISO sequence orthology

Genes annotated directly (3):
- Igkc (Immunoglobulin kappa constant region): part of, ISO
- Igll1 (immunoglobulin lambda-like polypeptide 1): part of, IBA
- Iglc1 (immunoglobulin lambda constant 1): part of, IBA
